Organism: Mus musculus
Source: miEAA, miRBase Seed family mature

microRNAs (1):
mmu-miR-216c-3p

microRNA set: UUGCCUG
